Organism: Homo sapiens
Source: miEAA, NPInter precursor

microRNAs (8):
hsa-mir-148a hsa-mir-148b hsa-mir-181c hsa-mir-181d hsa-mir-194-2 hsa-mir-411 hsa-mir-6838 hsa-mir-98

microRNA set: SOGA2
